Organism: Homo sapiens
Source: miEAA, miRWalk Pathways mature

microRNAs (232):
hsa-miR-520h, hsa-miR-215-5p, hsa-miR-15a-5p, hsa-miR-519c-3p, hsa-miR-155-5p, hsa-miR-505-5p, hsa-miR-766-3p, hsa-miR-28-5p, hsa-miR-1226-5p, hsa-miR-320b, hsa-miR-18a-5p, hsa-miR-103a-3p, hsa-miR-9-5p, hsa-miR-128-3p, hsa-miR-100-5p, hsa-miR-519d-3p, hsa-miR-298, hsa-let-7f-2-3p, hsa-miR-218-5p, hsa-miR-96-5p, hsa-miR-190a-5p, hsa-miR-216a-5p, hsa-miR-26b-5p, hsa-miR-142-3p, hsa-miR-299-5p,
hsa-miR-146b-5p, hsa-miR-92b-3p, hsa-miR-101-5p, hsa-miR-31-3p, hsa-miR-548d-3p, hsa-miR-375-3p, hsa-miR-330-5p, hsa-miR-363-3p, hsa-miR-504-5p, hsa-miR-515-3p, hsa-miR-107, hsa-miR-181a-5p, hsa-miR-335-5p, hsa-miR-1-3p, hsa-let-7g-5p, hsa-miR-153-3p, hsa-miR-454-3p, hsa-miR-942-5p, hsa-miR-877-5p, hsa-miR-34b-5p, hsa-miR-106b-5p, hsa-let-7e, hsa-miR-192-5p, hsa-miR-7-5p, hsa-miR-148a-3p,
hsa-miR-16-5p, hsa-miR-744-5p, hsa-miR-200c-3p, hsa-miR-34a-5p, hsa-miR-199b-5p, hsa-let-7a-5p, hsa-miR-98-5p, hsa-miR-34c-5p, hsa-miR-140-3p, hsa-miR-654-3p, hsa-miR-532-3p, hsa-miR-340-5p, hsa-miR-150-5p, hsa-let-7c, hsa-miR-152-3p, hsa-miR-630, hsa-miR-29b-3p, hsa-miR-124-3p, hsa-miR-210-3p, hsa-miR-1260b, hsa-miR-338-3p, hsa-miR-1301-3p, hsa-miR-125b-5p, hsa-miR-372-3p, hsa-let-7c-5p,
hsa-miR-424-5p, hsa-miR-519a-3p, hsa-miR-608, hsa-miR-30c-5p, hsa-miR-127-3p, hsa-miR-331-3p, hsa-miR-23a-3p, hsa-miR-433-3p, hsa-mir-106b, hsa-miR-19b-1-5p, hsa-miR-380-5p, hsa-miR-377-3p, hsa-miR-93-5p, hsa-miR-199a-5p, hsa-miR-196b-5p, hsa-miR-29c-3p, hsa-miR-19a-3p, hsa-miR-320a-3p, hsa-miR-639, hsa-miR-633, hsa-miR-200b-3p, hsa-miR-29a-3p, hsa-miR-23b-3p, hsa-miR-135a-5p, hsa-miR-204-5p,
hsa-miR-206, hsa-miR-374a-5p, hsa-miR-423-3p, hsa-miR-342-3p, hsa-miR-149-5p, hsa-miR-224-5p, hsa-miR-652-3p, hsa-miR-92a-3p, hsa-let-7e-5p, hsa-miR-320c, hsa-miR-657, hsa-miR-769-5p, hsa-miR-30d-5p, hsa-let-7f-5p, hsa-miR-330-3p, hsa-miR-31-5p, hsa-miR-26b-3p, hsa-miR-200a-3p, hsa-mir-31, hsa-miR-146a-5p, hsa-miR-328-3p, hsa-mir-106a, hsa-miR-26a-5p, hsa-miR-133a-3p, hsa-miR-196a-5p,
hsa-miR-1285-3p, hsa-miR-136-5p, hsa-miR-208a-3p, hsa-miR-519e-3p, hsa-miR-3929, hsa-miR-10a-5p, hsa-miR-519b-3p, hsa-miR-132-3p, hsa-miR-30a-5p, hsa-miR-143-3p, hsa-miR-301a-3p, hsa-miR-148b-3p, hsa-miR-221-3p, hsa-miR-135b-5p, hsa-miR-27b-3p, hsa-miR-186-5p, hsa-miR-182-5p, hsa-miR-208b-3p, hsa-miR-449a, hsa-miR-181c-5p, hsa-miR-19b-3p, hsa-miR-378a-3p, hsa-miR-559, hsa-miR-18a-3p, hsa-miR-612,
hsa-miR-195-5p, hsa-miR-141-3p, hsa-miR-1229-3p, hsa-miR-302d-3p, hsa-miR-185-5p, hsa-miR-32-5p, hsa-miR-296-5p, hsa-miR-324-3p, hsa-miR-17-3p, hsa-miR-421, hsa-miR-302c-3p, hsa-miR-572, hsa-miR-106a-5p, hsa-miR-15b-5p, hsa-miR-222-3p, hsa-miR-101-3p, hsa-miR-16-1-3p, hsa-miR-24-3p, hsa-miR-25-3p, hsa-miR-30b-5p, hsa-miR-144-3p, hsa-miR-138-5p, hsa-miR-302a-3p, hsa-miR-494-3p, hsa-miR-605-5p,
hsa-miR-203a-3p, hsa-miR-194-5p, hsa-miR-365a-3p, hsa-miR-21-5p, hsa-miR-126-3p, hsa-let-7b, hsa-let-7b-5p, hsa-miR-877-3p, hsa-miR-520a-3p, hsa-miR-130a-3p, hsa-miR-483-3p, hsa-miR-429, hsa-miR-345-5p, hsa-miR-205-5p, hsa-miR-374b-5p, hsa-miR-18b-5p, hsa-miR-484, hsa-miR-20b-5p, hsa-miR-145-5p, hsa-miR-423-5p, hsa-miR-339-5p, hsa-miR-10b-5p, hsa-miR-193b-3p, hsa-miR-27a-3p, hsa-miR-615-3p,
hsa-miR-17-5p, hsa-miR-125a-5p, hsa-miR-223-3p, hsa-miR-503-5p, hsa-miR-24-2-5p, hsa-miR-183-5p, hsa-miR-520b-3p, hsa-miR-181d-5p, hsa-miR-181b-5p, hsa-miR-199a-3p, hsa-miR-20a-5p, hsa-miR-93-3p, hsa-miR-485-5p, hsa-miR-137-3p, hsa-miR-302b-3p, hsa-miR-22-3p, hsa-miR-214-3p, hsa-miR-130b-3p, hsa-miR-34b-3p, hsa-miR-122-5p, hsa-miR-451a, hsa-miR-769-3p, hsa-miR-197-3p, hsa-miR-1226-3p, hsa-miR-217-5p,
hsa-miR-3144-3p, hsa-miR-193a-5p, hsa-miR-33a-5p, hsa-miR-449c-5p, hsa-miR-324-5p, hsa-miR-425-5p, hsa-miR-326

microRNA set: WP710 DNA damage response only ATM dependent
